Compounds and their targets, DGIdb
Organism: Homo sapiens

PMID28051882-Compound-XIV: SIGMAR1 (TTD); TMEM97 (TTD)
Piperidine derivative 5: SIGMAR1 (TTD); TMEM97 (TTD)
Piperidine derivative 6: SIGMAR1 (TTD); TMEM97 (TTD)
ANAVEX 1007: SIGMAR1 (TTD); TMEM97 (TTD)
Benzamide derivative 8: SIGMAR1 (TTD); TMEM97 (TTD)
Benzamide derivative 9: SIGMAR1 (TTD); TMEM97 (TTD)
Benzamide derivative 10: SIGMAR1 (TTD); TMEM97 (TTD)
Benzamide derivative 11: SIGMAR1 (TTD); TMEM97 (TTD)
Benzamide derivative 7: SIGMAR1 (TTD); TMEM97 (TTD)
PMID30185082-Compound-57: SIGMAR1 (TTD); TMEM97 (TTD)
PMID30185082-Compound-64: SIGMAR1 (TTD); TMEM97 (TTD)
Isoindoline derivative 4: SIGMAR1 (TTD); TMEM97 (TTD); KCNH2 (TTD)
Isoindoline derivative 3: SIGMAR1 (TTD); TMEM97 (TTD); KCNH2 (TTD)
Isoindoline derivative 5: SIGMAR1 (TTD); TMEM97 (TTD); KCNH2 (TTD)
Isoindoline derivative 1: SIGMAR1 (TTD); TMEM97 (TTD); KCNH2 (TTD)
Isoindoline derivative 2: SIGMAR1 (TTD); TMEM97 (TTD); KCNH2 (TTD)
SA4503: SIGMAR1 (TdgClinicalTrial)
[3H]PENTAZOCINE: SIGMAR1 (agonist; DTC, GuideToPharmacology)
(+)-SKF 10.047: SIGMAR1 (agonist; GuideToPharmacology)
(RS)-PPCC: SIGMAR1 (agonist; GuideToPharmacology)
BD-1047: SIGMAR1 (inhibitor; GuideToPharmacology)
NE-100: SIGMAR1 (inhibitor; GuideToPharmacology)
EST64454: SIGMAR1 (inhibitor; GuideToPharmacology)
EST73502: SIGMAR1 (inhibitor; GuideToPharmacology)
BD-1063: SIGMAR1 (inhibitor; GuideToPharmacology)
E-52862: SIGMAR1 (inhibitor; GuideToPharmacology)
PENTAZOCINE LACTATE: SIGMAR1 (modulator; ChEMBL)
PENTAZOCINE HYDROCHLORIDE: SIGMAR1 (modulator; ChEMBL)
ARN-3236: SIK1 (inhibitor; GuideToPharmacology); SIK3 (inhibitor; GuideToPharmacology); SIK2 (inhibitor; GuideToPharmacology)
HG-9-91-01: SIK2 (inhibitor; GuideToPharmacology); SIK3 (inhibitor; GuideToPharmacology); SIK1 (inhibitor; GuideToPharmacology)
20(S)-PROTOPANAXATRIOL: SIRT1 (DTC)
GISENOSIDE RK1: SIRT1 (DTC)
SRT-2183: SIRT1 (DTC)
GINSENOSIDE RH1: SIRT1 (DTC)
ALTISSIMACOUMARIN D: SIRT1 (DTC)
ALTISSIMACOUMARIN C: SIRT1 (DTC)
SRT-1460: SIRT1 (DTC)
SIRTINOL: SIRT1 (DTC)
PARA-SIRTINOL: SIRT1 (DTC)
ALTISSIMACOUMARIN F: SIRT1 (DTC)
